Gene list: astrocyte development
Species: Homo sapiens
Database: Harmonizome dataset GO Biological Process Annotations 2015
Description: The process aimed at the progression of an astrocyte over time, from initial commitment of the cell to a specific fate, to the fully functional differentiated cell. An astrocyte is the most abundant type of glial cell. Astrocytes provide support for neurons and regulate the environment in which they function. (Gene Ontology, GO_0014002)
Link: http://amigo.geneontology.org/amigo/term/GO:0014002
Set type: biological process

Genes (12):
- POU3F2 (POU class 3 homeobox 2)
- EIF2B5 (eukaryotic translation initiation factor 2B subunit epsilon)
- TSPAN2 (tetraspanin 2)
- VIM (vimentin)
- PLP1 (proteolipid protein 1)
- NF1 (neurofibromin 1)
- CDK6 (cyclin dependent kinase 6)
- LAMB2 (laminin subunit beta 2)
- MT3 (metallothionein 3)
- GFAP (glial fibrillary acidic protein)
- DRD1 (dopamine receptor D1)
- LAMC3 (laminin subunit gamma 3)
